# Amer1

Organism: Mus musculus
Source: miEAA, miRTarBase mature

microRNAs (12):
- mmu-miR-129-5p
- mmu-miR-15a-5p
- mmu-miR-181a-5p
- mmu-miR-30a-5p
- mmu-miR-30b-5p
- mmu-miR-30c-5p
- mmu-miR-30d-5p
- mmu-miR-30e-5p
- mmu-miR-34b-5p
- mmu-miR-384-5p
- mmu-miR-5101
- mmu-miR-9-5p
